Organism: Homo sapiens
Source: ChEA3 tissue library, prostate
Content: genes co-expressed with the factor in samples of this tissue

Co-expressed genes (299):
RAET1L, GAREM1, TNFRSF21, LCN2, CCL7, ITGB8, LURAP1L, OTUD4, MYO1B, SERTAD2, ITGA2, TNFSF15, MACC1, PTPRK, SLK, ARHGAP21, ARAP2, CD55, KLHDC7B, LYST, ZSWIM6, CEACAM1, ARL14, NCOA3, HIVEP2,
TPM4, ELF1, MET, C3orf52, CYLD, FBXW10B, IFNGR1, RP11-385D13.1, KLF5, EDN1, FGD6, LHFPL2, SLC20A2, GCLM, ACVR1, TIPARP, FNDC3B, SMCO2, MED13, RP3-389A20.5, RP11-247I13.6, MTND4LP26, BACH2, BIRC3, ETV6,
ADGRF1, MAPK6P3, SYNJ2, SESTD1, CAB39, DST, PIP5K1B, RP11-640B6.1, PPTC7, CLDN1, FICD, ELK3, GALNT4, NFE2L2, ANO6, TAX1BP1, LIPM, CEACAM6, SACK1B, CREB5, IRAK2, SGPP2, ZC3H12C, ZSCAN12P1, MYO5B,
SLFN5, SMAD3, LMO7, GALNT5, RASAL2, DEFB4A, PIK3CA, SWAP70, THBD, RPL7P25, SLC7A11, RESF1, SGMS2, NHS, TNFAIP3, NIPBL, RPS2P44, CTNND1, HIVEP1, KLF10, WARS1P1, TTC9, SLC9C1, BRWD3, NCOA7,
TAB2, PPP4R4, MALL, MTUS1, GCNT3, IL7, ARHGAP42, VPS4B, IFNA20P, SYF2P2, ERO1A, HBEGF, ROCK2, FAM3C, NFKB1, AIG1P1, CLIP4, USP53, NXPE2, N4BP1, ZNF165, PSTPIP2, SH3BP4, BACH1, PHLDB2,
UGCG, CASP5, FOXQ1, RUNX2, PTPN12, MAST4, VEZF1, USO1, IL13RA2, OR2A7, KDM7A, RARRES1, KLF3, FABP5P5, TCP11L2, CCDC6, CCNYL1, TIAM1, TGIF1, ROBO1, RNF217, TEAD1, MXD1, PLIN2, ITCH,
OR2A3P, BMAL2, KRTAP3-1, NAV2, WASL, CD59, AC068491.3, IFNE, TMEM165, CLINT1, RPL36AP33, PGCKA1, VNN1, SNX9, RP11-507K12.1, SERPINB3, CD44, ATP5MFP6, TACSTD2, ETS2, ATP8B1, MORC3, ITGA6, KPNA4, SDR42E1,
TSPAN3, FLRT3, CLCF1, CCL2, CASP4, RP11-530N7.2, JTBP1, RP11-113K21.3, CLIC6, FBXO34, NOP56P3, SPRED2, WAPL, MPZL2, TNKS2, BTG3, SERPINB8, TRIP12, EPS8, PRDM1, MAP3K1, SLC14A1, PLCXD2, AC114812.10, GNA13,
DAPP1, RAB22A, ANXA1, HSPD1P21, RPL17P11, ETS1, CXCL17, B3GNT3, MYOF, ADAD1P2, GPRC5A, WWC2, RP11-1113L8.6, NTN4, BACE2, SPAG9, RP11-689E3.2, FRMD6, DHRS9, AC013444.1, ITGAV, ARSJ, RP11-62J1.3, LIMA1, SQOR,
CDKN2B, MED14, KPNA7, ZBTB21, NOL4L, SAT1, VGLL1, ERAP1, DOCK5, HMGN1P17, SLC34A2, INPP4B, ABLIM1, EXOC6B, DSC3, RP11-170L3.4, HMOX1, ADGRF4, RP11-189G24.2, SPINT5P, FBXO30, POU1F1, PAPOLG, EID3, YBX1P7,
PELI1, PTBP3, GCSAM, ANKRD36C, RAPGEF2, SETX, MMP3, GPAT3, DSP, KRT12, RAD51AP2, ANKRD50, PMAIP1, IQGAP1, PDZD8, STK17A, SEC24D, PSMA2P2, CYP4F11, NCKAP1, RSL24D1P8, TMPRSS11D, SLC41A2, DOCK9, LYN,
NPAS2, CCSER2, KRT36, TENT5A, IFNA1, TES, IGFBP3, RP1-34B20.19, RP11-15J10.1, STAM2, SEPTIN7P1, PKP2, HRH1, LRRC1, UGT1A5, CEACAM5, SPIRE1, IL6ST, EGFR, RAB1A, DYRK1A, RP11-314N13.10, NRIP1, RP11-214K3.5

Transcription factor: AHR (aryl hydrocarbon receptor)
